PMC8329233-41598 2021 95122 MOESM17 ESM.xlsx-Endothelium Up-Gene
Homo sapiens, Enrichr library Rummagene signatures

Study: PMC8329233
Set type: gene sets mined from supplementary tables of open-access papers
Resource: https://rummagene.com/

Labelled up (32):
- GIMAP7 (GTPase, IMAP family member 7)
- ENG (endoglin)
- VWF (von Willebrand factor)
- RGCC (regulator of cell cycle)
- VAMP5 (vesicle associated membrane protein 5)
- PLAT (plasminogen activator, tissue type)
- CYP1B1 (cytochrome P450 family 1 subfamily B member 1)
- TMEM123 (transmembrane protein 123)
- RNASE1 (ribonuclease A family member 1, pancreatic)
- ABCB1 (ATP binding cassette subfamily B member 1)
- ACVRL1 (activin A receptor like type 1)
- ICAM2 (intercellular adhesion molecule 2)
- EMCN (endomucin)
- SOCS3 (suppressor of cytokine signaling 3)
- STOM (stomatin)
- IFITM3 (interferon induced transmembrane protein 3)
- MYL12A (myosin light chain 12A)
- GIMAP4 (GTPase, IMAP family member 4)
- IFITM2 (interferon induced transmembrane protein 2)
- PRSS23 (serine protease 23)
- RAMP2 (receptor activity modifying protein 2)
- CARHSP1 (calcium regulated heat stable protein 1)
- CCN2 (cellular communication network factor 2)
- KLF4 (KLF transcription factor 4)
- ETS2 (ETS proto-oncogene 2, transcription factor)
- MYL12B (myosin light chain 12B)
- EMP2 (epithelial membrane protein 2)
- CFH (complement factor H)
- CLEC14A (C-type lectin domain containing 14A)
- TMEM88 (transmembrane protein 88)
- RAMP3 (receptor activity modifying protein 3)
- S100A6 (S100 calcium binding protein A6)
